# Bulbar palsy (HP:0001283)

Organism: Homo sapiens
Source: Enrichr library Human Phenotype Ontology
Set type: genes associated with a phenotype
Resource: http://www.human-phenotype-ontology.org/

Genes (19):
ABCD1, ACTA1, AR, ARSA, ATXN1, CHAT, CHCHD10, CHRNA1, CHRND, CHRNE, DES, DOK7, GSN, MATR3, NEB, SELENON, SLC52A2, SLC52A3, TPM3
